Organism: Homo sapiens
Source: miEAA, GO Annotations mature

microRNAs (1):
- hsa-miR-1-3p

microRNA set: positive regulation of sarcomere organization (GO:0060298)
